Organism: Homo sapiens
Source: miEAA, miRWalk GO mature

microRNAs (46):
- hsa-miR-197-3p
- hsa-miR-22-3p
- hsa-miR-107
- hsa-miR-137-3p
- hsa-miR-26a-5p
- hsa-miR-185-5p
- hsa-miR-92b-3p
- hsa-miR-449a
- hsa-miR-26b-5p
- hsa-miR-122-5p
- hsa-miR-335-5p
- hsa-miR-320a-3p
- hsa-miR-16-5p
- hsa-miR-23a-3p
- hsa-miR-324-3p
- hsa-miR-29a-3p
- hsa-miR-505-3p
- hsa-miR-1303
- hsa-miR-34a-5p
- hsa-miR-34b-3p
- hsa-miR-103a-3p
- hsa-miR-424-5p
- hsa-miR-129-5p
- hsa-miR-21-5p
- hsa-miR-106b-3p
- hsa-miR-195-5p
- hsa-miR-1229-3p
- hsa-miR-203a-3p
- hsa-miR-449b-5p
- hsa-miR-30a-3p
- hsa-miR-34b-5p
- hsa-miR-615-3p
- hsa-miR-31-5p
- hsa-miR-218-5p
- hsa-miR-192-5p
- hsa-miR-375-3p
- hsa-let-7b
- hsa-miR-29b-3p
- hsa-miR-29c-3p
- hsa-miR-191-5p
- hsa-miR-193b-3p
- hsa-let-7b-5p
- hsa-miR-125b-5p
- hsa-miR-124-3p
- hsa-let-7a-5p
- hsa-miR-1-3p

microRNA set: GO0021670 lateral ventricle development
